# PMC10019710-pone.0281637.s005.xlsx-SLE Down MF-Genes

Organism: Homo sapiens
Source: Enrichr library Rummagene signatures
Set type: gene sets mined from supplementary tables of open-access papers
Resource: https://rummagene.com/

Labelled down (35):
AKR1C4, AKR1C2, ACVR2A, TNFSF11, CAMSAP1, HSD3B2, SLC27A5, HSD3B1, ADRB2, AKR1C3, TEF, NFYB, AKR1C1, AKAP1, PTGER4, SMYD2, PARD6B, SART3, STUB1, CBL, ACSBG2, CYP2R1, ITGB1BP2, DHX30, MBTD1,
SMARCC2, MAPK8, COBL, IDH3B, PTPN11, MALT1, NDUFA5, HRH1, DGKA, BUB3

Study: PMC10019710
